Organism: Homo sapiens
Source: miEAA, NPInter mature

microRNAs (24):
- hsa-miR-767-3p
- hsa-miR-592
- hsa-miR-33a-3p
- hsa-miR-597-5p
- hsa-miR-548x-3p
- hsa-miR-142-3p
- hsa-miR-203a-3p
- hsa-miR-4273
- hsa-miR-513c-5p
- hsa-miR-514b-3p
- hsa-miR-302f
- hsa-miR-633
- hsa-miR-183-3p
- hsa-miR-2115-3p
- hsa-miR-124-3p
- hsa-miR-3130-3p
- hsa-miR-466
- hsa-miR-31-3p
- hsa-miR-4307
- hsa-miR-539-5p
- hsa-miR-2117
- hsa-miR-543
- hsa-miR-1290
- hsa-miR-3168

microRNA set: SH3GLB1
